GO term: reciprocal meiotic recombination
Species: Arabidopsis thaliana
Database: Gene Ontology annotations
Description: The cell cycle process in which double strand breaks are formed and repaired through a single or double Holliday junction intermediate. This results in the equal exchange of genetic material between non-sister chromatids in a pair of homologous chromosomes. These reciprocal recombinant products ensure the proper segregation of homologous chromosomes during meiosis I and create genetic diversity.
Identifier: GO:0007131
Synonyms: gene conversion with reciprocal crossover
Parent terms: is a reciprocal homologous recombination; is a meiotic cell cycle process; part of meiosis I
Child terms with annotated genes: meiotic joint molecule formation (1); resolution of meiotic recombination intermediates (16); meiotic DNA double-strand break processing involved in reciprocal meiotic recombination (3); meiotic strand invasion involved in reciprocal meiotic recombination (1); meiotic mismatch repair involved in reciprocal meiotic recombination (2); chiasma assembly (14); double-strand break repair involved in meiotic recombination (4)
Aspect: biological process
Evidence codes: IBA biological aspect of ancestor; IEA electronic annotation; IGI genetic interaction; IMP mutant phenotype

Genes annotated directly (27):
- AT1G12790 (DNA ligase-like protein): involved in, IMP PMID:16394097
- AT1G60460 (uncharacterized protein): involved in, IMP PMID:26917763; IBA
- AT2G33793 (DNA ligase-like protein): acts upstream of or within, IMP PMID:30002256
- AT4G14970 (fanconi anemia group D2 protein): acts upstream of or within, IGI with MSH4, MUS81 PMID:29352063
- AT4G24710 (pachytene checkpoint-like protein): involved in, IBA; IEA
- AT5G23610 (DYAD protein): involved in, IEA; IBA
- AT5G50930 (Histone superfamily protein): acts upstream of or within, IMP PMID:24635147
- ATMND1 (Mnd1 family protein): involved in, IEA; IBA
- ATSPO11-1 (Spo11/DNA topoisomerase VI, subunit A protein): acts upstream of or within, IMP PMID:11157765 | involved in, IBA; IEA
- AtSPO22 (Tetratricopeptide repeat (TPR)-like superfamily protein): involved in, IEA
- AXR1 (NAD(P)-binding Rossmann-fold superfamily protein): involved in, IMP PMID:25116939
- DMC1 (DNA repair (Rad51) family protein): involved in, IEA; IBA
- HEI10 (RING/U-box superfamily protein): involved in, IMP PMID:22844245; IEA
- MLH3 (MUTL protein homolog 3): acts upstream of or within, IMP PMID:16467846
- MSH5 (MUTS-homologue 5): acts upstream of or within, IMP PMID:18318687
- NBS1 (nijmegen breakage syndrome 1): involved in, IMP PMID:17672843
- PPX1 (protein phosphatase X 1): acts upstream of or within, IMP PMID:33846593 | involved in, IEA
- PPX2 (protein phosphatase X 2): acts upstream of or within, IGI with PPX1 PMID:33846593 | involved in, IEA
- RAD51C (RAS associated with diabetes protein 51C): acts upstream of or within, IMP PMID:15686518 | involved in, IBA
- RCK (DNA helicase ROCK-N-ROLLERS): acts upstream of or within, IMP PMID:15854901 | involved in, IEA
- RPA1A (replication protein A 1A): acts upstream of or within, IGI with MSH4 PMID:19153602; IGI with MLH3 PMID:19153602
- SHOC1 (shortage in chiasmata 1): involved in, IEA
- SPO11-2 (sporulation 11-2): acts upstream of or within, IMP PMID:17018031 | involved in, IBA
- SWI1 (SWITCH1): acts upstream of or within, IMP PMID:12783800 | involved in, IEA; IBA
- XRCC2 (homolog of X-ray repair cross complementing 2 (XRCC2)): acts upstream of or within, IMP PMID:14726957
- ZYP1a (Myosin heavy chain-related protein): acts upstream of or within, IMP PMID:16230536 | involved in, IBA
- ZYP1b (Myosin heavy chain-related protein): acts upstream of or within, IMP PMID:16230536 | involved in, IBA

Genes annotated directly: involved in, IBA (5):
- MSH4 (MUTS-like protein 4)
- RAD51 (RAS associated with diabetes protein 51)
- RAD51D (DNA repair RAD51-like protein)
- RAD54 (DNA repair/recombination protein)
- RHL2 (Spo11/DNA topoisomerase VI, subunit A protein)

Shown not to apply (1):
- ATM (Serine/Threonine-kinase ATM-like protein): involved in, IMP PMID:12509526

Further genes annotated to more specific terms (23):
- AHP2
- ASY1 (DNA-binding HORMA family protein)
- AT1G20720 (RAD3-like DNA-binding helicase protein)
- AT1G20750 (RAD3-like DNA-binding helicase protein)
- AT1G78790 (centromere protein X)
- AT2G33640 (DHHC-type zinc finger family protein)
- AT3G60310 (acyl-CoA synthetase family protein)
- AT4G29560 (fanconi anemia group E protein FANCE protein)
- AT5G39770 (Restriction endonuclease, type II-like superfamily protein)
- AT5G65740 (zinc ion binding protein)
- EMB25 (DEAD/DEAH box helicase)
- EME1A (essential meiotic endonuclease 1A)
- EME1B (essential meiotic endonuclease 1B)
- MPS1 (multipolar spindle 1)
- MUS81 (Restriction endonuclease, type II-like superfamily protein)
- PRD1 (putative recombination initiation defect 1)
- PRD3 (putative recombination initiation defects 3)
- RFC1 (replication factor C1)
- RMI1 (recQ-mediated instability protein (DUF1767))
- SDS (Cyclin family protein)
- TOP3A (topoisomerase 3alpha)
- TOPII (topoisomerase II)
- UVH1 (Restriction endonuclease, type II-like superfamily protein)
